Organism: Homo sapiens
Source: KEA3, PhosphoSitePlus 2021 library
Content: substrates from PhosphoSitePlus

Substrates (3):
EIF4G3, HSP90AA1, HSP90AB1

Kinase: PNCK (pregnancy up-regulated nonubiquitous CaM kinase)
